Organism: Homo sapiens
Source: miEAA, miRPathDB GO Cellular component mature

microRNAs (1):
hsa-miR-5187-3p

microRNA set: cytoplasmic ubiquitin ligase complex
